# PMC4841026 F5

Organism: Homo sapiens
Source: Enrichr library PFOCR Pathways 2023
Set type: genes read from a pathway figure of a published paper
Resource: https://pfocr.wikipathways.org/

Genes (17):
ADAM9, ADCYAP1, CFH, CREB3, CTNNB1, DDB2, EDNRB, GPX4, JUN, KHSRP, NAA10, NR3C1, PAK6, SLC52A1, TFPI2, TNFRSF18, TNFSF14

Study: PMC4841026
